Organism: Rattus norvegicus
Source: Rat Genome Database disease ontology annotations
Evidence codes: ISO sequence orthology

Genes annotated directly (23):
- Hgf (hepatocyte growth factor): ISO from ClinVar PMID:25741868
- Acta2 (actin alpha 2, smooth muscle): ISO PMID:21510802
- Gab1 (GRB2-associated binding protein 1): ISO from ClinVar
- Flt4 (Fms related receptor tyrosine kinase 4): ISO from CTD; ISO from ClinVar PMID:10835628
- Kmt2a (lysine methyltransferase 2A): ISO from ClinVar PMID:25741868
- Met (MET proto-oncogene, receptor tyrosine kinase): ISO from ClinVar PMID:18564920
- Col4a6 (collagen type IV alpha 6 chain): ISO from ClinVar
- Fat4 (FAT atypical cadherin 4): ISO from ClinVar
- Gjc2 (gap junction protein, gamma 2): ISO PMID:20537300; ISO PMID:21266381
- Celsr1 (cadherin, EGF LAG seven-pass G-type receptor 1): ISO from ClinVar PMID:25741868
- Col11a1 (collagen type XI alpha 1 chain): ISO from ClinVar PMID:23967202
- Ypel3 (yippee-like 3): ISO from ClinVar PMID:25741868
- Unc45a (unc-45 myosin chaperone A): ISO from ClinVar PMID:25741868
- Dchs1 (dachsous cadherin-related 1): ISO from ClinVar PMID:25741868
- Nf1 (neurofibromin 1): ISO from ClinVar PMID:16944272
- Kcna1 (potassium voltage-gated channel subfamily A member 1): ISO from ClinVar PMID:23349320
- Adnp (activity-dependent neuroprotector homeobox): ISO from ClinVar PMID:28492532
- Rit1 (Ras-like without CAAX 1): ISO from ClinVar PMID:23791108
- Pgf (placental growth factor): ISO PMID:20889885
- Foxc2 (forkhead box C2): ISO PMID:11371511; ISO PMID:15523639; ISO from ClinVar PMID:25741868
- Adamts3 (ADAM metallopeptidase with thrombospondin type 1, motif 3): ISO from ClinVar PMID:30450763
- Kif11 (kinesin family member 11): ISO from ClinVar PMID:25741868
- Gata2 (GATA binding protein 2): ISO from ClinVar PMID:16199547; ISO from CTD PMID:21892158

Further genes annotated to more specific terms (21):
- Tbx19 (T-box transcription factor 19)
- Tie1 (tyrosine kinase with immunoglobulin-like and EGF-like domains 1)
- Sos1 (SOS Ras/Rac guanine nucleotide exchange factor 1)
- Angpt2 (angiopoietin 2)
- Ephb4 (EPH receptor B4)
- Ptpn14 (protein tyrosine phosphatase, non-receptor type 14)
- Col5a1 (collagen type V alpha 1 chain)
- Ikbkg (inhibitor of nuclear factor kappa B kinase regulatory subunit gamma)
- Erg (ETS transcription factor ERG)
- Vegfc (vascular endothelial growth factor C)
- Ccbe1 (collagen and calcium binding EGF domains 1)
- Sox18 (SRY-box transcription factor 18)
- Piezo1 (piezo-type mechanosensitive ion channel component 1)
- Senp7 (SUMO specific peptidase 7)
- Mdfic (MyoD family inhibitor domain containing)
- Thsd1 (thrombospondin type 1 domain containing 1)
- Txnrd3 (thioredoxin reductase 3)
- Calcrl (calcitonin receptor like receptor)
- Crebbp (CREB binding lysine acetyltransferase)
- Ghsr (growth hormone secretagogue receptor)
- Gja1 (gap junction protein, alpha 1)

Disease: lymphedema
A lymphatic system disease that is characterized by the abnormal accumulation of lymph fluid in the body's tissues, leading to swelling.
Identifier: DOID:4977
Synonyms: early onset lymphedema; lymphatic edema; lymphedemas; lymphoedema; Nonne Milroy disease; Nonne Milroy lymphedema
Parent terms: is a lymphatic system disease
Child terms with annotated genes: yellow nail syndrome (1); hereditary lymphedema (20); microcephaly with or without chorioretinopathy, lymphedema, or mental retardation (1); Hennekam syndrome (3); ectodermal dysplasia and immunodeficiency 1 (1); hypotrichosis-lymphedema-telangiectasia syndrome (1); lymphedema-distichiasis syndrome (1); Aagenaes syndrome (1); Choanal Atresia and Lymphedema (1); Primary Lymphedema with Myelodysplasia (2)
